Organism: Homo sapiens
Source: miEAA, miRTarBase mature

microRNAs (12):
hsa-miR-15b-3p hsa-miR-4652-3p hsa-miR-8485 hsa-miR-3941 hsa-miR-335-5p hsa-miR-4743-3p hsa-miR-466 hsa-miR-3152-3p hsa-miR-4672 hsa-miR-329-3p hsa-miR-603 hsa-miR-362-3p

microRNA set: MUC15
